Organism: Saccharomyces cerevisiae S288C
Source: Gene Ontology annotations
Aspect: molecular function
Evidence codes: IDA direct assay

Genes annotated directly (1):
- NPC2 (sterol transporter): enables, IDA (part of intermembrane sphingolipid transfer; part of microlipophagy; occurs in vacuole) PMID:41850403

Further genes annotated to more specific terms (2):
- BOI1 (Boi1p)
- BOI2 (Boi2p)

GO term: sphingolipid transfer activity
Removes a sphingolipid from a membrane or a monolayer lipid particle, transports it through the aqueous phase while protected in a hydrophobic pocket, and brings it to an acceptor membrane or lipid particle.
Identifier: GO:0120016
Parent terms: is a lipid transfer activity
Child terms with annotated genes: ceramide transfer activity (2)
